Organism: Homo sapiens
Source: Harmonizome dataset GeneRIF Biological Term Annotations
Set type: biological term
Association: gene-biological term associations from literature-supported statements describing functions of genes
Measurement: association by literature curation

Genes (223):
HP, MECP2, GABRG1, CHI3L1, RLN1, ADAMTS4, PLA2G7, CRP, GHRL, MAP2K1, PRND, LEPR, MUC1, IFNG, TAP1, SLC2A1, TGFB2, LCT, BLM, VDR, DRD4, USF1, RAF1, CASP8, DRD3,
QSOX1, TNFRSF10B, SGSH, CST3, GLB1, FGF2, DAOA, CACNA1A, ASL, USF2, CCL2, ERBB2, POSTN, RALBP1, ANGPT2, ATR, VKORC1, PROP1, TNF, TCF7L2, CYP2B6, ACE, HBA1, GZMB, LPA,
BRAF, CXCL1, CDKN2A, MIR122, PIGR, TAP2, HPSE, NTRK1, MUC2, FGA, DLC1, CES1, AMY1A, LAPTM5, GCLC, FSHR, SERPINE1, ABCC4, IGF1R, TIMP2, B2M, ATG16L1, LCAT, PPARG, NGF,
APOA1, PKM, TNFRSF10C, HLA-DPB1, IL10, ENPP2, BDNF, MAOA, CFH, CYP2E1, IGF1, UBE3A, CALB2, RET, TYR, ADIPOQ, TXNRD2, TNFRSF10D, SLC6A4, HIF1A, TIMP3, UGT1A1, FLG, TFAP2A, PSORS6,
IL6, PLAT, TNFRSF10A, AKT1, UCHL1, NRG1, PLAUR, BCL2L1, CYP2C9, AURKB, ABI2, AGER, WRN, HTT, MDM2, EGFR, NPPB, ABCB1, SDC1, MYC, MMP8, NT5E, NR3C2, OCA2, FTO,
PON1, ALDH2, GSTM1, PTGS2, LCN2, TNFSF10, TGFB1I1, IL2, ESR2, PROM1, RETN, WT1, SOD2, FBLN1, CYP46A1, HDAC9, DLK1, KRT18, CETP, TNFRSF8, UNC5D, IL3, GRPR, SMARCAL1, GRN,
SHH, NR1I2, TYMP, MMP3, NAMPT, C19orf48P, MIF, HAVCR1, NTN1, CALM1, GSTT1, CYP26A1, IL1RN, EPO, CYP4F2, ADRA2B, IGFBP7, CASP10, CYP3A4, HOXC9, ABCA4, PRL, TWNK, CDKN1A, APC,
PLIN2, ITGAL, SCN1A, TRIM26, BIN1, CTLA4, ABCC10, MUC16, CXCL12, BTBD7, MLXIPL, TLR5, CADM2, GPT, SLC45A2, APOC1, CNKSR3, POLG, ALCAM, HTR1A, CXCL8, PRKAA1, GSTP1, ITGAX, IL18,
MTHFD1, APOE, MYCN, VEGFA, DRD2, PRDM16, FGFR2, AR, LEP, FGG, PRNP, ATOH7, FCGR3B, NOS3, F7, MPV17, COMT, GSTA1, PLAU, TP53, AMH, APOM, FLT1

Gene list: regression
